Organism: Homo sapiens
Source: Harmonizome dataset GO Molecular Function Annotations 2015
Set type: molecular function

Genes (254):
PPARA, HHEX, SMAD6, GZF1, NKX3-2, NFATC4, ELK1, ZNF639, NFAT5, SMARCE1, MKX, SMARCC1, ZKSCAN3, GATA1, ZNF219, NR1H2, OTX2, ZNF536, GCM1, TP73, RUNX2, PITX3, MEOX1, CLOCK, GCFC2,
RFX6, ZNF217, FOXA2, ZSCAN21, NFKB2, OVOL1, SP3, POU4F3, SMARCC2, BATF3, SMAD4, NFE2L3, NKX2-5, PRDM1, ZNF281, HNRNPC, MYF5, SRF, STAT1, NFATC2, GATA3, SMAD2, KLF4, EGR2, JUND,
E2F4, FOXP2, NFATC3, HSF1, MYOG, EHF, ZNF746, NKX2-2, RBPJ, RFX5, SMAD1, ARID3B, RFX8, SMARCA4, NRF1, HDAC1, TCF4, NKX6-1, DDN, ZNF148, ETV6, HNRNPK, GLIS3, SMARCB1, NFIB,
MYB, RFX4, SOX18, KLF5, ETV1, HDAC2, TXK, CREB3L2, RELA, TCF12, ETS2, FOXI1, ASCL2, PER1, NR5A2, EN1, DPF2, DDIT3, PRDM5, SMAD3, MYBL2, ELF3, SIX1, FEZF1, TFAM,
MYBL1, CEBPZ, FOXJ2, DMRTA2, MTA2, MYOD1, MEF2C, JUN, TBXT, ONECUT2, NEUROD6, ZNF395, MITF, MBD2, MBD3, POU1F1, AEBP2, CARF, IRF4, CDX4, SP1, BHLHE41, DMRTB1, JUNB, MTF1,
CREB3, PITX2, ATF4, SPI1, FOXD1, SREBF2, PLAG1, MEIS2, PAX5, HOXA7, GRHL1, NFIA, ZIC3, PBX1, MEIS1, CRX, MZF1, ESRRA, USF2, NPAS4, MESP1, NEUROG3, TFAP2A, NKX2-8, TBX2,
UHRF1, AKNA, ZNF516, RFX2, FUBP3, ACTB, CEBPA, MED1, BCL11A, TBX3, RAX, ACTL6A, NOBOX, CC2D1A, GLI3, HOXA10, POU4F2, MUC1, NR6A1, CREB1, NRL, NR1D1, MSX2, SOX10, PAX6,
DLX4, KLF1, CHD4, RBPJL, MIXL1, ESR1, GATA4, PHOX2B, TCF7L2, ELF1, CTCFL, E2F8, FLI1, MYPOP, AGO1, MYC, ZGPAT, NR3C1, IFI16, HOXC11, OTX1, SKIL, ASCL1, FOXP4, AR,
IRF1, YBX1, MXD1, TCF3, ELF4, ATF3, TFAP4, RBBP4, CTCF, RFX7, NR1H4, CEBPD, GABPA, H2AZ1, HAND1, FEZF2, PAXBP1, DMRT1, PITX1, NEUROD1, RFX1, CREBBP, PGR, CC2D1B, MEOX2,
ETV2, MYF6, DMRTA1, ETV4, TGIF1, ATOH1, DMRT3, DMRT2, PDX1, SMARCD2, POU2F3, ELK3, FOXK2, BCL11B, CEBPE, LEF1, DLX5, CEBPB, GSX1, DMRTC2, MEF2A, KDM6A, GATAD2B, NFIC, NACC2,
HOXA5, PAX2, INSM1, RFX3

Gene set: core promoter proximal region dna binding
Interacting selectively and non-covalently with a region of DNA that is in cis with and relatively close to the core promoter. The transcribed region might be described as a gene, cistron, or operon. (Gene Ontology, GO_0001159)
Link: http://amigo.geneontology.org/amigo/term/GO:0001159
